Organism: Homo sapiens
Source: TFLink, small- and large-scale evidence (part 1 of 3)

Targets (12142):
A1CF A2M AAAS AACS AADAT AAGAB AAK1 AAMDC AAMP AANAT AAR2 AARS1 AARS2 AARSD1 AASDH AASDHPPT ABAT ABCA1 ABCA10 ABCA2 ABCA3 ABCA4 ABCA5 ABCA6 ABCA7
ABCA9 ABCB1 ABCB10 ABCB11 ABCB6 ABCB8 ABCB9 ABCC1 ABCC10 ABCC11 ABCC12 ABCC3 ABCC4 ABCC5 ABCC6 ABCC8 ABCD1 ABCD2 ABCD3 ABCD4 ABCE1 ABCF1 ABCF2 ABCF3 ABCG1
ABCG2 ABHD10 ABHD11 ABHD12 ABHD12B ABHD13 ABHD14A ABHD14A-ACY1 ABHD14B ABHD16A ABHD17B ABHD17C ABHD18 ABHD2 ABHD5 ABHD6 ABHD8 ABI1 ABI2 ABI3BP ABITRAM ABL1 ABL2 ABLIM1 ABLIM2
ABLIM3 ABR ABRAXAS1 ABRAXAS2 ABT1 ABTB2 ABTB3 ACAA1 ACACA ACACB ACAD10 ACAD11 ACAD8 ACAD9 ACADL ACADM ACADSB ACADVL ACAN ACAP2 ACAP3 ACAT2 ACBD3 ACBD4 ACBD5
ACBD6 ACD ACE ACE2 ACER1 ACER2 ACER3 ACHE ACIN1 ACKR2 ACLY ACO2 ACOT13 ACOT4 ACOT7 ACOT8 ACOX1 ACOX2 ACOX3 ACOXL ACP1 ACP2 ACP5 ACP6 ACRBP
ACSBG1 ACSBG2 ACSF3 ACSL1 ACSL3 ACSL4 ACSL5 ACSL6 ACSM1 ACSM3 ACSS1 ACSS2 ACSS3 ACTA2 ACTB ACTG1 ACTL6A ACTL6B ACTL8 ACTMAP ACTN1 ACTN2 ACTN3 ACTN4 ACTR10
ACTR1A ACTR1B ACTR2 ACTR3 ACTR3B ACTR5 ACTR6 ACTR8 ACVR1 ACVR1B ACVR1C ACVR2A ACVRL1 ACY1 ACY3 ACYP1 ACYP2 ADAM10 ADAM11 ADAM12 ADAM15 ADAM17 ADAM18 ADAM20 ADAM22
ADAM29 ADAM30 ADAM8 ADAMTS1 ADAMTS12 ADAMTS14 ADAMTS15 ADAMTS17 ADAMTS19 ADAMTS3 ADAMTS4 ADAMTS6 ADAMTS7 ADAMTS9 ADAMTSL4 ADAMTSL5 ADAP1 ADAP2 ADAR ADARB1 ADARB2 ADAT1 ADAT2 ADAT3 ADCK1
ADCK2 ADCK5 ADCY1 ADCY4 ADCY5 ADCY6 ADCY7 ADCY9 ADD1 ADD2 ADD3 ADGRA1 ADGRA2 ADGRA3 ADGRB3 ADGRD1 ADGRD2 ADGRE2 ADGRE3 ADGRE5 ADGRF2P ADGRF3 ADGRF4 ADGRG1 ADGRG3
ADGRG6 ADGRG7 ADGRL1 ADGRL2 ADGRL4 ADGRV1 ADH1B ADH5 ADHFE1 ADIPOQ ADIPOR1 ADIPOR2 ADIRF ADK ADNP ADO ADORA1 ADORA2A ADPGK ADPRHL1 ADPRM ADPRS ADRA1A ADRA1B ADRA2B
ADRA2C ADRM1 ADSL ADSS1 ADSS2 AEBP1 AEBP2 AFAP1 AFDN AFF1 AFF4 AFG1L AFG2A AFG2B AFG3L2 AFMID AFP AFTPH AGA AGAP1 AGAP2 AGAP3 AGBL1 AGBL3 AGBL4
AGBL5 AGER AGFG1 AGGF1 AGK AGL AGMAT AGO2 AGO3 AGPAT1 AGPAT2 AGPAT3 AGPAT5 AGPS AGR2 AGRN AGTRAP AGXT AHCTF1 AHCY AHCYL1 AHCYL2 AHI1 AHNAK AHNAK2
AHR AHRR AHSA1 AHSA2P AIDA AIF1L AIFM1 AIFM2 AIG1 AIMP1 AIMP2 AIPL1 AIRIM AJAP1 AJUBA AK2 AK3 AK4 AK6 AK7 AK9 AKAP1 AKAP10 AKAP11 AKAP12
AKAP13 AKAP17A AKAP19 AKAP3 AKAP4 AKAP5 AKAP6 AKAP7 AKAP8 AKAP8L AKAP9 AKIP1 AKIRIN1 AKIRIN2 AKNAD1 AKR1A1 AKR1B1 AKR1B15 AKR1C2 AKR1C3 AKR1C4 AKR1D1 AKR7A2 AKT1 AKT1S1
AKT2 AKTIP ALAD ALAS1 ALCAM ALDH16A1 ALDH18A1 ALDH1A2 ALDH1L1 ALDH1L2 ALDH2 ALDH3A1 ALDH3A2 ALDH3B1 ALDH3B2 ALDH4A1 ALDH6A1 ALDH7A1 ALDOA ALG1 ALG10 ALG10B ALG12 ALG13 ALG14
ALG2 ALG3 ALG5 ALG6 ALG8 ALG9 ALK ALKBH1 ALKBH2 ALKBH3 ALKBH4 ALKBH5 ALKBH7 ALKBH8 ALLC ALMS1 ALOX12 ALOX15B ALOX5 ALOXE3 ALPK1 ALPK2 ALPL ALS2 ALX1
ALYREF AMACR AMBN AMBRA1 AMD1 AMDHD1 AMDHD2 AMER1 AMER3 AMFR AMH AMIGO2 AMIGO3 AMMECR1 AMMECR1L AMN1 AMOTL1 AMOTL2 AMPD1 AMPD2 AMPD3 AMPH AMY2B AMZ1 AMZ2
ANAPC1 ANAPC10 ANAPC11 ANAPC13 ANAPC15 ANAPC16 ANAPC2 ANAPC4 ANAPC5 ANG ANGEL1 ANGEL2 ANGPTL4 ANGPTL5 ANGPTL6 ANK2 ANK3 ANKAR ANKDD1A ANKDD1B ANKEF1 ANKFN1 ANKFY1 ANKH ANKHD1
ANKHD1-EIF4EBP3 ANKIB1 ANKLE1 ANKLE2 ANKMY1 ANKMY2 ANKRA2 ANKRD1 ANKRD10 ANKRD11 ANKRD12 ANKRD13A ANKRD13B ANKRD13C ANKRD13C-DT ANKRD13D ANKRD16 ANKRD17 ANKRD18A ANKRD18B ANKRD2 ANKRD22 ANKRD23 ANKRD24 ANKRD26
ANKRD28 ANKRD29 ANKRD31 ANKRD33 ANKRD34A ANKRD35 ANKRD36 ANKRD36B ANKRD37 ANKRD39 ANKRD40 ANKRD40CL ANKRD44 ANKRD46 ANKRD50 ANKRD52 ANKRD54 ANKRD6 ANKRD62 ANKRD9 ANKS1A ANKS1B ANKS3 ANKS6 ANKZF1
ANLN ANO10 ANO6 ANO7 ANO8 ANP32A ANP32B ANP32E ANPEP ANTKMT ANTXR1 ANTXR2 ANTXRL ANXA1 ANXA11 ANXA2 ANXA2R ANXA4 ANXA5 ANXA6 ANXA9 AOAH AOC3 AOPEP AP1AR
AP1B1 AP1G1 AP1G2 AP1M1 AP1S1 AP1S2 AP1S3 AP2A1 AP2A2 AP2B1 AP2M1 AP2S1 AP3B1 AP3B2 AP3D1 AP3M1 AP3M2 AP3S2 AP4B1 AP4E1 AP4M1 AP4S1 AP5B1 AP5M1 AP5S1
AP5Z1 APAF1 APBA2 APBA3 APBB2 APBB3 APC APC2 APEH APEX1 APEX2 APH1A APH1B API5 APIP APLF APLNR APLP2 APMAP APOBEC3C APOBEC3D APOBEC3F APOBR APOC1 APOC2
APOL1 APOL2 APOL3 APOLD1 APOM APOO APOOL APP APPBP2 APPL1 APPL2 APRT APTX AQP1 AQP4 AQP6 AQP8 AQR ARAP1 ARAP2 ARAP3 ARB2A ARC AREG AREL1
ARF1 ARF3 ARF4 ARF5 ARF6 ARFGAP1 ARFGAP2 ARFGAP3 ARFGEF1 ARFGEF2 ARFGEF3 ARFIP1 ARFIP2 ARFRP1 ARG2 ARGLU1 ARHGAP1 ARHGAP10 ARHGAP11A ARHGAP11B ARHGAP12 ARHGAP15 ARHGAP17 ARHGAP19 ARHGAP21
ARHGAP22 ARHGAP24 ARHGAP26 ARHGAP27 ARHGAP28 ARHGAP32 ARHGAP4 ARHGAP40 ARHGAP42 ARHGAP44 ARHGAP45 ARHGAP5 ARHGAP8 ARHGAP9 ARHGDIA ARHGDIB ARHGDIG ARHGEF1 ARHGEF10 ARHGEF11 ARHGEF12 ARHGEF16 ARHGEF17 ARHGEF18 ARHGEF19
ARHGEF2 ARHGEF26 ARHGEF28 ARHGEF3 ARHGEF37 ARHGEF38 ARHGEF39 ARHGEF40 ARHGEF9 ARID1A ARID1B ARID2 ARID3A ARID3B ARID3C ARID4A ARID4B ARID5A ARID5B ARIH1 ARIH2 ARK2N ARL1 ARL14EP ARL15
ARL16 ARL2 ARL2-SNX15 ARL2BP ARL3 ARL4A ARL4D ARL5A ARL5B ARL6 ARL6IP1 ARL6IP4 ARL6IP6 ARL8A ARL8B ARLN ARMC1 ARMC10 ARMC12 ARMC2 ARMC3 ARMC5 ARMC6 ARMC7 ARMC8
ARMC9 ARMCX3 ARMCX5 ARMH1 ARMH3 ARMH4 ARNT ARPC1A ARPC1B ARPC2 ARPC4 ARPC4-TTLL3 ARPC5 ARPC5L ARPIN-AP3S2 ARPP19 ARPP21 ARRB1 ARRB2 ARRDC1 ARRDC2 ARRDC3 ARRDC4 ARSB ARSG
ARSJ ART4 ART5 ARV1 ARVCF ARX ASAH1 ASAH2B ASAP1 ASAP2 ASAP3 ASB13 ASB14 ASB2 ASB3 ASB7 ASB8 ASB9 ASCC1 ASCC2 ASCC3 ASCL2 ASDURF ASF1A ASF1B
ASH1L ASH2L ASIC1 ASIC4 ASIC5 ASIP ASL ASMTL ASNS ASNSD1 ASPA ASPG ASPH ASPHD1 ASPHD2 ASPM ASPNAT ASPRV1 ASPSCR1 ASS1 ASTE1 ASTL ASTN1 ASTN2 ASXL1
ASXL2 ATAD1 ATAD2 ATAD2B ATAD3A ATAD3B ATAD5 ATCAY ATE1 ATF1 ATF2 ATF3 ATF4 ATF5 ATF6 ATF6B ATF7 ATF7-NPFF ATF7IP ATF7IP2 ATG10 ATG101 ATG13 ATG14 ATG16L1
ATG16L2 ATG2A ATG2B ATG3 ATG4A ATG4B ATG4C ATG4D ATG5 ATG7 ATG9A ATG9B ATIC ATL1 ATL2 ATL3 ATM ATMIN ATN1 ATOH8 ATOSA ATOSB ATOX1 ATP10B ATP11A
ATP11B ATP11C ATP13A1 ATP13A2 ATP13A3 ATP13A4 ATP1A1 ATP1A3 ATP1A4 ATP1B1 ATP1B3 ATP23 ATP2A1 ATP2A2 ATP2A3 ATP2B1 ATP2B4 ATP2C1 ATP2C2 ATP4B ATP5F1A ATP5F1B ATP5F1C ATP5F1D ATP5F1E
ATP5IF1 ATP5MC1 ATP5MC2 ATP5MC3 ATP5ME ATP5MF ATP5MF-PTCD1 ATP5MG ATP5MJ ATP5MK ATP5PB ATP5PD ATP5PF ATP5PO ATP6AP1 ATP6AP1L ATP6AP2 ATP6V0A1 ATP6V0C ATP6V0D1 ATP6V0E1 ATP6V0E2 ATP6V1A ATP6V1B1 ATP6V1B2
ATP6V1C1 ATP6V1C2 ATP6V1D ATP6V1E1 ATP6V1E2 ATP6V1F ATP6V1G1 ATP6V1G2 ATP6V1G2-DDX39B ATP6V1H ATP7B ATP8A1 ATP8A2 ATP8B1 ATP8B2 ATP8B3 ATP9A ATP9B ATPAF1 ATPAF2 ATPSCKMT ATR ATRAID ATRIP ATRX
ATXN1 ATXN1L ATXN2 ATXN2L ATXN3 ATXN7 ATXN7L1 ATXN7L2 ATXN7L3 ATXN7L3B AUH AUNIP AUP1 AURKA AURKAIP1 AURKB AURKC AUTS2 AVEN AVL9 AVPI1 AVPR1A AVPR2 AXDND1 AXIN1
AXIN2 AXL AZI2 AZIN1 AZU1 B2M B3GALNT2 B3GALT4 B3GAT1 B3GAT3 B3GLCT B3GNT2 B3GNT3 B3GNT5 B3GNT6 B3GNT8 B3GNT9 B4GALNT1 B4GALT1 B4GALT2 B4GALT3 B4GALT4 B4GALT5 B4GALT6 B4GALT7
B4GAT1 B9D1 B9D2 BABAM2 BACH1 BACH2 BAD BAG1 BAG2 BAG4 BAG5 BAG6 BAHCC1 BAHD1 BAIAP2 BAIAP2L1 BAIAP2L2 BAIAP3 BAK1 BAMBI BANF1 BANK1 BANP BAP1 BAP18
BARD1 BARHL1 BARX2 BASP1 BATF BATF2 BAX BAZ1A BAZ1B BAZ2A BAZ2B BBC3 BBIP1 BBLN BBOF1 BBS1 BBS10 BBS2 BBS4 BBS5 BBS7 BBS9 BBX BCAM BCAP29
BCAP31 BCAR1 BCAR3 BCAS1 BCAS2 BCAS3 BCAS4 BCAT2 BCCIP BCDIN3D BCKDHA BCKDK BCL10 BCL11A BCL11B BCL2 BCL2L1 BCL2L10 BCL2L11 BCL2L12 BCL2L13 BCL2L14 BCL2L15 BCL2L2 BCL3
BCL6 BCL7A BCL7B BCL7C BCL9 BCL9L BCLAF1 BCOR BCORL1 BCR BCS1L BDH1 BDH2 BDKRB1 BDKRB2 BDP1 BEAN1 BECN1 BEGAIN BEND3 BEND6 BEST1 BEST2 BEST3 BET1
BET1L BEX4 BFAR BFSP1 BHLHA15 BHLHE40 BHLHE41 BICD1 BICD2 BICDL1 BICDL2 BICRA BICRAL BIK BIN1 BIRC2 BIRC5 BIRC6 BIVM BKGD BLACE BLCAP BLM BLMH BLNK
BLOC1S1 BLOC1S2 BLOC1S3 BLOC1S4 BLOC1S5 BLOC1S5-TXNDC5 BLOC1S6 BLTP1 BLTP2 BLTP3A BLTP3B BLVRA BLVRB BLZF1 BMAL1 BMAL2 BMF BMI1 BMP1 BMP2K BMP4 BMP6 BMP7 BMPER BMPR1A
BMPR1B BMPR2 BMS1 BNIP1 BNIP3 BOC BOD1 BOD1L1 BOK BOLA1 BOLA3 BOP1 BORA BORCS5 BORCS7 BORCS7-ASMT BORCS8 BPGM BPHL BPIFA1 BPIFB1 BPNT1 BPNT2 BPTF BRAF
BRAP BRAT1 BRCA1 BRCA2 BRCC3 BRD10 BRD2 BRD3 BRD3OS BRD4 BRD7 BRD8 BRD9 BRF1 BRF2 BRI3 BRICD5 BRINP2 BRINP3 BRIP1 BRIX1 BRK1 BRME1 BRMS1 BRMS1L
BROX BRPF1 BRPF3 BRSK1 BRSK2 BRWD1 BRWD3 BSCL2 BSDC1 BSG BSN BSPRY BST2 BSX BTBD1 BTBD10 BTBD19 BTBD2 BTBD6 BTBD7 BTBD9 BTD BTF3 BTF3L4 BTG1
BTG2 BTG4 BTK BTN2A1 BTN2A2 BTN3A3 BTNL3 BTRC BUB1B BUB3 BUD13 BUD23 BUD31 BYSL BZW1 BZW2 C10orf90 C11orf21 C11orf24 C11orf52 C11orf68 C11orf71 C11orf96 C11orf98 C12orf42
C12orf57 C12orf60 C12orf76 C13orf46 C14orf119 C14orf132 C14orf93 C15orf40 C15orf61 C16orf46 C16orf86 C17orf100 C17orf113 C17orf58 C17orf67 C17orf75 C18orf21 C18orf32 C19orf12 C19orf25 C19orf33 C19orf44 C19orf47 C19orf48P C19orf53
C19orf73 C19orf81 C19orf84 C1D C1GALT1 C1GALT1C1 C1orf105 C1orf116 C1orf122 C1orf146 C1orf159 C1orf21 C1orf210 C1orf216 C1orf232 C1orf35 C1orf52 C1orf53 C1orf56 C1orf74 C1QBP C1QL4 C1QTNF1 C1QTNF6 C1QTNF8
C1QTNF9 C1R C1RL C1S C2 C20orf144 C21orf58 C22orf23 C22orf31 C22orf39 C22orf46P C2CD2 C2CD2L C2CD3 C2CD4A C2CD4D C2CD5 C2orf15 C2orf42 C2orf68 C2orf69 C2orf76 C2orf81 C2orf92 C3
C3AR1 C3orf18 C3orf38 C3orf49 C3orf70 C3orf80 C3orf86P C4orf33 C4orf36 C4orf46 C5 C5AR1 C5AR2 C5orf15 C5orf24 C5orf34 C5orf47 C5orf52 C5orf58 C5orf63 C6orf120 C6orf132 C6orf136 C6orf141 C6orf163
C6orf47 C6orf52 C6orf62 C6orf89 C7orf57 C8G C8orf33 C8orf44 C8orf48 C8orf76 C8orf82 C8orf88 C9 C9orf152 C9orf43 C9orf72 C9orf78 C9orf85 CA1 CA10 CA11 CA12 CA13 CA2 CA4
CA5B CA7 CA9 CAAP1 CAB39 CAB39L CABIN1 CABLES1 CABLES2 CABP1 CACFD1 CACHD1 CACNA1A CACNA1D CACNA1E CACNA1F CACNA2D1 CACNA2D2 CACNA2D4 CACNB2 CACNB3 CACNB4 CACNG2 CACTIN CACUL1
CACYBP CAD CADM4 CADPS CADPS2 CAGE1 CALB1 CALB2 CALCA CALCOCO1 CALCOCO2 CALD1 CALM1 CALM2 CALM3 CALML4 CALR3 CALU CAMK1 CAMK2A CAMK2B CAMK2D CAMK2G CAMK2N1 CAMK2N2
CAMKK1 CAMKK2 CAMKMT CAMLG CAMSAP1 CAMSAP2 CAMSAP3 CAMTA1 CAND1 CANT1 CANX CAP1 CAP2 CAPG CAPN1 CAPN10 CAPN12 CAPN13 CAPN14 CAPN15 CAPN2 CAPN5 CAPN7 CAPN8 CAPN9
CAPNS1 CAPRIN1 CAPRIN2 CAPS CAPS2 CAPZA1 CAPZA2 CAPZB CARD10 CARD14 CARD18 CARD8 CARF CARHSP1 CARM1 CARMIL1 CARMIL2 CARMIL3 CARS1 CARS2 CASC3 CASD1 CASK CASKIN1 CASKIN2
CASP12 CASP2 CASP3 CASP7 CASP8 CASP9 CASQ1 CASS4 CAST CASTOR1 CASTOR3P CASZ1 CAT CATSPERB CATSPERD CATSPERE CATSPERG CATSPERQ CATSPERT CAV1 CAV2 CBARP CBFA2T2 CBFA2T3 CBFB
CBLB CBLC CBLIF CBLL1 CBLN3 CBR4 CBX1 CBX2 CBX3 CBX4 CBX5 CBX6 CBX7 CBX8 CBY1 CC2D1A CC2D1B CC2D2A CC2D2B CCAR1 CCAR2 CCBE1 CCDC102B CCDC106 CCDC107
CCDC110 CCDC112 CCDC117 CCDC12 CCDC121 CCDC122 CCDC124 CCDC125 CCDC126 CCDC127 CCDC13 CCDC134 CCDC137 CCDC138 CCDC14 CCDC141 CCDC142 CCDC144A CCDC144NL CCDC146 CCDC149 CCDC15 CCDC150 CCDC152 CCDC157
CCDC158 CCDC159 CCDC163 CCDC167 CCDC169 CCDC170 CCDC171 CCDC172 CCDC174 CCDC175 CCDC177 CCDC18 CCDC183 CCDC184 CCDC186 CCDC187 CCDC191 CCDC192 CCDC194 CCDC22 CCDC24 CCDC25 CCDC28A CCDC28A-AS1 CCDC3
CCDC34 CCDC38 CCDC40 CCDC42 CCDC43 CCDC47 CCDC57 CCDC59 CCDC6 CCDC60 CCDC61 CCDC66 CCDC69 CCDC7 CCDC71 CCDC71L CCDC73 CCDC74B CCDC77 CCDC78 CCDC80 CCDC83 CCDC85A CCDC85B CCDC85C
CCDC86 CCDC88A CCDC88B CCDC88C CCDC9 CCDC90B CCDC91 CCDC92 CCDC93 CCDC97 CCDC9B CCER1 CCER2 CCHCR1 CCK CCL17 CCL20 CCL23 CCL24 CCL26 CCL27 CCL28 CCL3 CCM2 CCM2L
CCN1 CCN3 CCN5 CCNA1 CCNA2 CCNB1 CCNB2 CCNB3 CCNC CCND1 CCND2 CCND3 CCNDBP1 CCNE2 CCNF CCNG2 CCNH CCNI CCNI2 CCNJ CCNJL CCNK CCNL1 CCNL2 CCNO
CCNP CCNQ CCNT1 CCNT2 CCNY CCNYL1 CCP110 CCPG1 CCR10 CCR3 CCRL2 CCS CCSER1 CCSER2 CCT2 CCT3 CCT4 CCT5 CCT6A CCT6B CCT7 CCT8 CCZ1 CCZ1B CD101
CD109 CD163 CD163L1 CD164 CD22 CD226 CD24 CD247 CD274 CD276 CD2AP CD2BP2 CD300E CD300LG CD302 CD320 CD33 CD34 CD36 CD37 CD44 CD46 CD47 CD52 CD55
CD58 CD59 CD6 CD63 CD68 CD70 CD72 CD81 CD82 CD84 CD8A CD9 CD96 CD99L2 CDA CDADC1 CDAN1 CDC123 CDC14A CDC14B CDC16 CDC20 CDC20B CDC25A CDC25B
CDC25C CDC26 CDC34 CDC37 CDC37L1 CDC40 CDC42 CDC42BPA CDC42BPB CDC42BPG CDC42EP1 CDC42EP2 CDC42EP4 CDC42EP5 CDC42SE1 CDC42SE2 CDC45 CDC50A CDC5L CDC6 CDC7 CDC73 CDCA2 CDCA3 CDCA4
CDCA5 CDCA7L CDCA8 CDCP2 CDH1 CDH10 CDH11 CDH15 CDH18 CDH2 CDH22 CDH23 CDH24 CDH26 CDHR2 CDHR3 CDIN1 CDIP1 CDIPT CDK1 CDK10 CDK11A CDK11B CDK12 CDK13
CDK14 CDK16 CDK17 CDK18 CDK19 CDK20 CDK2AP1 CDK2AP2 CDK3 CDK4 CDK5 CDK5R2 CDK5RAP1 CDK5RAP2 CDK5RAP3 CDK7 CDK8 CDK9 CDKAL1 CDKL1 CDKL3 CDKL4 CDKN1A CDKN1B CDKN2C
CDKN2D CDKN3 CDNF CDON CDR2 CDR2L CDS1 CDS2 CDT1 CDV3 CDX4 CDYL CDYL2 CEACAM16 CEACAM7 CEBPA CEBPB CEBPE CEBPG CEBPZ CEBPZOS CECR2 CELA2B CELF1 CELF3
CELF5 CELF6 CELSR3 CEMIP CEMIP2 CEMP1 CENATAC CENPA CENPB CENPBD1P CENPE CENPF CENPH CENPI CENPK CENPL CENPM CENPN CENPO CENPP CENPQ CENPS CENPS-CORT CENPT CENPU
CENPV CENPW CENPX CEP112 CEP120 CEP126 CEP128 CEP131 CEP135 CEP15 CEP152 CEP162 CEP164 CEP170 CEP170B CEP19 CEP192 CEP250 CEP290 CEP295 CEP350 CEP43 CEP44 CEP55 CEP57
CEP57L1 CEP63 CEP70 CEP76 CEP78 CEP83 CEP85 CEP85L CEP89 CEP95 CEP97 CERCAM CERS1 CERS2 CERS3 CERS5 CERS6 CERT1 CES2 CETN2 CETN3 CFAP100 CFAP144 CFAP184 CFAP20
CFAP206 CFAP20DC CFAP221 CFAP251 CFAP263 CFAP276 CFAP298 CFAP298-TCP10L CFAP299 CFAP36 CFAP410 CFAP418 CFAP43 CFAP45 CFAP47 CFAP52 CFAP54 CFAP57 CFAP61 CFAP65 CFAP68 CFAP69 CFAP70 CFAP95 CFAP96
CFAP97 CFAP99 CFB CFD CFDP1 CFH CFHR3 CFL1 CFL2 CFLAR CFTR CGGBP1 CGN CGREF1 CGRRF1 CHAC1 CHADL CHAF1A CHAMP1 CHAT CHCHD1 CHCHD2 CHCHD3 CHCHD4 CHCHD5
CHCHD6 CHCHD7 CHCT1 CHD1 CHD1L CHD2 CHD3 CHD4 CHD6 CHD7 CHD8 CHD9 CHDH CHEK1 CHEK2 CHERP CHFR CHGB CHIC2 CHID1 CHIT1 CHKA CHLSN CHM CHML
CHMP1A CHMP1B CHMP2A CHMP3 CHMP4A CHMP4B CHMP4C CHMP5 CHMP6 CHMP7 CHN1 CHN2 CHODL CHP1 CHP2 CHPF CHPF2 CHPT1 CHRAC1 CHRD CHRM3 CHRM5 CHRNA10 CHRNA7 CHRNB1
CHRNB3 CHRNE CHST10 CHST12 CHST15 CHST8 CHSY1 CHTF18 CHTF8 CHTOP CHUK CHURC1 CHURC1-FNTB CIAO1 CIAO2A CIAO2B CIAO3 CIAPIN1 CIART CIB2 CIB4 CIBAR1 CIC CIDEB CILK1
CILP CIMIP5 CIMIP6 CINP CIP2A CIPC CIRBP CIRSR CISD1 CISD2 CISD3 CISH CIT CITED2 CITED4 CIZ1 CKAP2 CKAP2L CKAP4 CKAP5 CKB CKLF CKLF-CMTM1 CKS1B CKS2
CLASP1 CLASP2 CLASRP CLBA1 CLCC1 CLCF1 CLCN1 CLCN2 CLCN3 CLCN6 CLCN7 CLDN1 CLDN12 CLDN15 CLDN16 CLDN2 CLDN24 CLDN3 CLDN4 CLDN5 CLDN6 CLDN7 CLDND1 CLEC16A CLEC2B
CLEC2D CLEC4M CLHC1 CLIC1 CLIC2 CLIC3 CLIC4 CLINT1 CLIP1 CLIP2 CLIP3 CLIP4 CLK1 CLK2 CLK3 CLK4 CLMB CLMN CLN3 CLN5 CLN6 CLN8 CLNK CLNS1A CLOCK
CLP1 CLPB CLPP CLPTM1 CLPTM1L CLPX CLSPN CLSTN1 CLSTN2 CLSTN3 CLTA CLTB CLTC CLTCL1 CLU CLUH CLUL1 CLVS1 CLYBL CMBL CMC1 CMC2 CMC4 CMIP CMKLR2
CMPK1 CMPK2 CMSS1 CMTM3 CMTM4 CMTM7 CMTM8 CMTR1 CMTR2 CMYA5 CNBD2 CNBP CNDP2 CNEP1R1 CNGA1 CNGB1 CNIH1 CNIH2 CNIH3 CNKSR3 CNN3 CNNM2 CNNM3 CNNM4 CNOT1
CNOT10 CNOT11 CNOT12 CNOT2 CNOT3 CNOT4 CNOT6 CNOT6L CNOT7 CNOT8 CNOT9 CNP CNPPD1 CNPY1 CNPY2 CNPY3 CNPY4 CNR1 CNST CNTD1 CNTN1 CNTN2 CNTN4 CNTNAP1 CNTNAP2
CNTNAP5 CNTRL CNTROB COA1 COA3 COA4 COA5 COA6 COA7 COA8 COASY COBLL1 COCH COG1 COG2 COG3 COG4 COG5 COG6 COG7 COG8 COIL COL11A1 COL13A1 COL14A1
COL15A1 COL16A1 COL17A1 COL18A1 COL19A1 COL1A1 COL27A1 COL2A1 COL4A2 COL4A3 COL4A4 COL6A3 COL6A5 COL7A1 COL8A1 COL8A2 COL9A1 COL9A2 COLEC11 COLGALT1 COLGALT2 COLQ COMMD1 COMMD10 COMMD2
COMMD3 COMMD3-BMI1 COMMD4 COMMD5 COMMD6 COMMD7 COMMD9 COMP COMT COMTD1 COP1 COPA COPB1 COPB2 COPE COPG1 COPG2 COPRS COPS2 COPS3 COPS4 COPS5 COPS6 COPS7A COPS7B
COPS8 COPS9 COPZ1 COPZ2 COQ10A COQ10B COQ2 COQ3 COQ4 COQ5 COQ6 COQ7 COQ8A COQ8B COQ9 CORIN CORO1A CORO1B CORO1C CORO2A CORO2B CORO6 CORO7 CORO7-PAM16 COTL1
COX10 COX11 COX14 COX15 COX16 COX17 COX18 COX19 COX20 COX4I1 COX5A COX5B COX6A1 COX6B1 COX6C COX7A2 COX7A2L COX7B COX7C COX8A COXFA4 COXFA4L2 COXFA4L3 CP CPA3
CPAMD8 CPAP CPB1 CPD CPE CPEB2 CPEB3 CPEB4 CPED1 CPLANE1 CPLANE2 CPLX1 CPLX2 CPLX3 CPM CPN1 CPNE3 CPNE6 CPNE7 CPNE8 CPOX CPPED1 CPQ CPS1 CPSF1
CPSF2 CPSF3 CPSF4 CPSF4L CPSF6 CPSF7 CPT1A CPT1B CPT1C CPT2 CPTP CPVL CPXM1 CR2 CRACD CRACDL CRACR2A CRACR2B CRADD CRAMP1 CRAT CRBN CRCP CREB1 CREB3
CREB3L1 CREB3L2 CREB3L3 CREB3L4 CREBBP CREBL2 CREBRF CREBZF CREG1 CRELD1 CRELD2 CREM CRHR1 CRIM1 CRIP2 CRIP3 CRIPAK CRIPT CRISP3 CRISPLD2 CRK CRKL CRLF1 CRLF3 CRLS1
CRNKL1 CROCC2 CROT CRPPA CRTAP CRTC1 CRTC2 CRY1 CRY2 CRYAB CRYBA2 CRYBA4 CRYBG1 CRYBG2 CRYBG3 CRYGS CRYM CRYZ CS CSAD CSDE1 CSE1L CSF1 CSF2RA CSGALNACT1
CSGALNACT2 CSHL1 CSK CSKMT CSMD1 CSMD3 CSNK1A1 CSNK1D CSNK1E CSNK1G1 CSNK1G2 CSNK2A1 CSNK2A2 CSNK2B CSPP1 CSRNP1 CSRNP2 CSRNP3 CSRP3 CST3 CST5 CST9 CSTB CSTF1 CSTF2
CSTF2T CSTF3 CSTPP1 CT45A10 CT62 CTAGE1 CTBP2 CTBS CTCF CTCFL CTDNEP1 CTDP1 CTDSP1 CTDSP2 CTDSPL CTDSPL2 CTF1 CTH CTHRC1 CTIF CTLA4 CTNNA1 CTNNA2 CTNNA3 CTNNAL1
CTNNB1 CTNNBIP1 CTNND1 CTNS CTPS1 CTR9 CTSA CTSB CTSC CTSD CTSH CTSK CTSO CTSS CTTN CTTNBP2 CTTNBP2NL CTU1 CTU2 CTXN3 CUEDC1 CUEDC2 CUL2 CUL3 CUL4A
CUL4B CUL5 CUL7 CUL9 CUTA CUTC CUX1 CUX2 CWC22 CWC25 CWC27 CWF19L1 CWF19L2 CWH43 CXADR CXCL12 CXCL13 CXCL16 CXCL2 CXCL8 CXCR2 CXorf38 CXorf58 CXXC1 CXXC4
CXXC5 CYB561 CYB561A3 CYB561D1 CYB561D2 CYB5A CYB5B CYB5D1 CYB5D2 CYB5R1 CYB5R3 CYB5R4 CYBA CYBC1 CYBRD1 CYC1 CYCS CYFIP1 CYGB CYLD CYP11B1 CYP1B1 CYP20A1 CYP24A1 CYP26A1
CYP27A1 CYP27B1 CYP2B6 CYP2C8 CYP2E1 CYP2J2 CYP2R1 CYP2U1 CYP3A4 CYP3A43 CYP3A5 CYP46A1 CYP4B1 CYP4F11 CYP4F12 CYP4F3 CYP4F8 CYP4V2 CYP4X1 CYP51A1 CYREN CYRIB CYSRT1 CYTH1 CYTH2
CYTH3 CYTIP D2HGDH DAAM1 DAAM2 DAB1 DAB2 DAB2IP DACH1 DACT3 DAD1 DAG1 DAGLA DAGLB DALRD3 DAND5 DAO DAP3 DAPK2 DAPK3 DARS1 DARS2 DAXX DAZAP1 DAZAP2
DBF4 DBF4B DBI DBN1 DBNDD1 DBNDD2 DBNL DBP DCAF1 DCAF10 DCAF11 DCAF12 DCAF13 DCAF15 DCAF16 DCAF17 DCAF4 DCAF5 DCAF6 DCAF7 DCAF8 DCAKD DCBLD1 DCBLD2 DCK
DCLK3 DCLRE1A DCLRE1B DCLRE1C DCN DCP1A DCP1B DCP2 DCPH1 DCST2 DCT DCTN1 DCTN2 DCTN3 DCTN4 DCTN5 DCTN6 DCTPP1 DCUN1D1 DCUN1D2 DCUN1D3 DCUN1D4 DCUN1D5 DCXR DDA1
DDAH1 DDAH2 DDB1 DDB2 DDC DDHD1 DDHD2 DDI2 DDIAS DDIT3 DDIT4 DDOST DDR1 DDR2 DDX1 DDX10 DDX17 DDX18 DDX19A DDX19B DDX21 DDX23 DDX24 DDX27 DDX28
DDX31 DDX39B DDX3X DDX41 DDX42 DDX46 DDX47 DDX49 DDX5 DDX50 DDX51 DDX54 DDX55 DDX56 DDX59 DDX6 DDX60 DDX60L DEAF1 DECR1 DECR2 DEDD DEDD2 DEF6 DEF8
DEFB118 DEGS1 DEGS2 DEK DELE1 DELEC1 DEMA1 DENND10 DENND11 DENND1A DENND1B DENND2A DENND2B DENND2C DENND2D DENND3 DENND4A DENND4B DENND4C DENND6A DENND6B DENR DEPDC1B DEPDC4 DEPDC5
DEPDC7 DEPP1 DEPTOR DERA DERL1 DERL2 DERL3 DERPC DESI1 DESI2 DET1 DEUP1 DFFA DGAT1 DGAT2 DGCR2 DGCR6L DGCR8 DGKA DGKD DGKE DGKH DGKQ DGKZ DGLUCY
DGUOK DHCR7 DHDDS DHDH DHODH DHPS DHRS1 DHRS11 DHRS13 DHRS2 DHRS3 DHRS7 DHRS7B DHRS9 DHRSX DHTKD1 DHX15 DHX16 DHX29 DHX30 DHX33 DHX34 DHX36 DHX37 DHX38
DHX40 DHX57 DHX8 DHX9 DIABLO DIAPH1 DIAPH3 DICER1 DIDO1 DIMT1 DIO1 DIO3 DIP2A DIP2B DIP2C DIPK2A DIRAS2 DIS3 DIS3L DIS3L2 DISC1 DISP2 DIXDC1 DKC1 DKFZp434P228
DKK1 DKK3 DKKL1 DLAT DLC1 DLD DLEU1 DLG1 DLG2 DLG4 DLG5 DLGAP4 DLGAP5 DLK2 DLL1 DLST DLX1 DLX2 DLX3 DLX4 DMAC2L DMAP1 DMBX1 DMGDH DMKN
DMPK DMRT2 DMRTA2 DMTF1 DMTN DMWD DMXL1 DMXL2 DNA2 DNAAF1 DNAAF10 DNAAF11 DNAAF19 DNAAF3 DNAAF4 DNAAF5 DNAAF6 DNAAF8 DNAH10 DNAH12 DNAH14 DNAH2 DNAH3 DNAH7 DNAH9
DNAI1 DNAI3 DNAI7 DNAJA1 DNAJA2 DNAJA3 DNAJA4 DNAJB1 DNAJB11 DNAJB12 DNAJB13 DNAJB14 DNAJB2 DNAJB4 DNAJB5 DNAJB6 DNAJB7 DNAJB8 DNAJB9 DNAJC1 DNAJC10 DNAJC11 DNAJC13 DNAJC16 DNAJC17
DNAJC19 DNAJC2 DNAJC22 DNAJC24 DNAJC25 DNAJC25-GNG10 DNAJC27 DNAJC3 DNAJC30 DNAJC4 DNAJC5 DNAJC5B DNAJC6 DNAJC7 DNAL1 DNASE1 DNER DNHD1 DNLZ DNM1 DNM1L DNM2 DNMBP DNMT1 DNMT3A
DNMT3B DNPEP DNPH1 DNTTIP1 DNTTIP2 DOC2A DOC2B DOCK1 DOCK2 DOCK3 DOCK4 DOCK5 DOCK6 DOCK7 DOCK8 DOCK8-AS1 DOCK9 DOHH DOK1 DOK4 DOK7 DOLK DOLPP1 DONSON DOP1A
DOP1B DORIP1 DOT1L DPAGT1 DPCD DPEP1 DPF1 DPF2 DPH1 DPH2 DPH3 DPH5 DPH7 DPM1 DPM2 DPM3 DPP3 DPP4 DPP7 DPP8 DPP9 DPY19L1 DPY19L2 DPY19L3 DPY19L4
DPY30 DPYD DPYS DQX1 DR1 DRAM1 DRAP1 DRC10 DRC11L DRC12 DRC2 DRC3 DRC4 DRC5 DRC7 DRC8 DRC9 DRD1 DRD2 DRD3 DRG1 DRG2 DRGX DROSHA DSCAML1
DSCC1 DSCR8 DSE DSN1 DST DSTN DSTYK DTD1 DTD2 DTHD1 DTL DTNA DTNB DTNBP1 DTWD1 DTWD2 DTX1 DTX3L DTX4 DTYMK DUOX1 DUOX2 DUS1L DUS2 DUS3L
DUS4L DUSP1 DUSP10 DUSP11 DUSP12 DUSP13B DUSP14 DUSP16 DUSP18 DUSP19 DUSP2 DUSP22 DUSP23 DUSP28 DUSP4 DUSP5 DUSP6 DUSP8 DUSP9 DVL1 DVL2 DVL3 DXO DYM DYNC1H1
DYNC1I1 DYNC1I2 DYNC1LI1 DYNC1LI2 DYNC2H1 DYNC2I1 DYNC2I2 DYNC2LI1 DYNLL1 DYNLL2 DYNLRB1 DYNLRB2 DYNLT2 DYNLT2B DYNLT4 DYRK1A DYRK2 DYRK4 DYSF DZANK1 DZIP1 DZIP3 E2F1 E2F3 E2F4
E2F5 E2F6 E4F1 EAF1 EAF2 EAPP EARS2 EBAG9 EBF4 EBLN2 EBNA1BP2 ECD ECE1 ECE2 ECEL1 ECH1 ECHDC1 ECHDC2 ECI1 ECI2 ECPAS ECRG4 ECSIT ECT2 EDC3
EDC4 EDDM13 EDEM1 EDEM2 EDEM3 EDF1 EDN1 EDN2 EDRF1 EEA1 EED EEF1A1 EEF1A2 EEF1AKMT2 EEF1AKMT3 EEF1AKMT4 EEF1AKMT4-ECE2 EEF1D EEF1E1 EEF1E1-BLOC1S5 EEF1G EEF2 EEF2K EEF2KMT EEFSEC
EEIG1 EEIG2 EEPD1 EFCAB10 EFCAB11 EFCAB12 EFCAB13 EFCAB14 EFCAB3 EFCAB5 EFCAB6 EFCAB7 EFCAB8 EFEMP2 EFHB EFHC2 EFHD1 EFHD2 EFL1 EFNA1 EFNA3 EFNA4 EFNB1 EFR3A EFR3B
EFTUD2 EGF EGFL6 EGFL7 EGFL8 EGFLAM EGLN2 EGLN3 EGR1 EGR3 EGR4 EHBP1 EHBP1L1 EHD1 EHD2 EHD3 EHD4 EHF EHHADH EHMT1 EHMT2 EI24 EID1 EID2B EIF1
EIF1AD EIF1B EIF2A EIF2AK1 EIF2AK3 EIF2AK4 EIF2B1 EIF2B2 EIF2B4 EIF2B5 EIF2D EIF2S1 EIF2S2 EIF2S3 EIF3A EIF3B EIF3D EIF3E EIF3F EIF3G EIF3H EIF3J EIF3K EIF3L EIF4A1
EIF4A2 EIF4A3 EIF4B EIF4E EIF4E1B EIF4E2 EIF4EBP1 EIF4EBP2 EIF4EBP3 EIF4ENIF1 EIF4G1 EIF4G2 EIF4G3 EIF4H EIF5 EIF5A2 EIF5B EIF6 EIPR1 ELAC1 ELAC2 ELANE ELAPOR1 ELAPOR2 ELAVL1
ELAVL2 ELF1 ELF2 ELF3 ELK1 ELK3 ELK4 ELL ELL2 ELL3 ELMO1 ELMO2 ELMO3 ELMOD1 ELMOD2 ELMOD3 ELN ELOA ELOB ELOC ELOF1 ELOVL1 ELOVL4 ELOVL5 ELOVL6
ELOVL7 ELP1 ELP2 ELP3 ELP4 ELP5 ELP6 EMC1 EMC10 EMC2 EMC3 EMC4 EMC6 EMC7 EMC8 EMC9 EMD EME1 EME2 EMG1 EML1 EML2 EML3 EML5 EML6
EMP1 EMP2 EMP3 EMSY EMX1 EN1 ENAH ENC1 ENDOG ENDOV ENGASE ENHO ENKD1 ENKUR ENO1 ENO2 ENO3 ENOPH1 ENOSF1 ENOX1 ENOX2 ENPP3 ENPP4 ENPP5 ENSA
ENTPD1 ENTPD4 ENTPD5 ENTPD6 ENTPD7 ENTPD8 ENTR1 ENY2 EOGT EOLA1 EOLA2 EP300 EP400 EP400P1 EPAS1 EPB41 EPB41L1 EPB41L2 EPB41L3 EPB41L4B EPB41L5 EPB42 EPC1 EPC2 EPCAM
EPCIP EPG5 EPGN EPHA1 EPHA10 EPHA2 EPHA4 EPHA5 EPHA6 EPHA7 EPHB1 EPHB3 EPHB4 EPHB6 EPHX1 EPHX2 EPHX3 EPHX4 EPM2A EPM2AIP1 EPN1 EPN2 EPN3 EPO EPOR
EPPK1 EPRS1 EPS15 EPS15L1 EPS8 EPS8L1 EPS8L2 EPS8L3 EPX ERAL1 ERAP1 ERAP2 ERBB2 ERBB3 ERBB4 ERBIN ERC1 ERC2 ERCC1 ERCC2 ERCC3 ERCC4 ERCC5 ERCC6 ERCC6L2
ERCC8 EREG ERF ERFL ERG ERG28 ERGIC1 ERGIC2 ERGIC3 ERH ERI1 ERI2 ERI3 ERICH1 ERICH3 ERICH6 ERLEC1 ERLIN1 ERLIN2 ERMAP ERMARD ERMN ERMP1 ERN1 ERO1A
ERO1B ERP27 ERP29 ERP44 ERRFI1 ERV3-1 ERVK3-1 ERVMER34-1 ERVV-2 ESAM ESCO1 ESCO2 ESD ESF1 ESPL1 ESR1 ESR2 ESRP1 ESRP2 ESRRA ESS2 ESYT1 ESYT2 ESYT3 ETAA1
ETF1 ETFA ETFB ETFDH ETFRF1 ETNK1 ETNK2 ETNPPL ETS1 ETS2 ETV1 ETV2 ETV3 ETV4 ETV5 ETV6 ETV7 EVA1C EVI5L EVL EVPL EWSR1 EXD1 EXD2 EXD3
EXO1 EXO5 EXOC1 EXOC2 EXOC3 EXOC3L1 EXOC3L4 EXOC4 EXOC5 EXOC6 EXOC6B EXOC7 EXOC8 EXOG EXOSC1 EXOSC10 EXOSC2 EXOSC3 EXOSC4 EXOSC5 EXOSC6 EXOSC7 EXOSC8 EXOSC9 EXT1
EXT2 EXTL3 EYA1 EYA2 EYA3 EYA4 EZH1 EZH2 EZR F11R F12 F2 F2RL3 F7 F8 FA2H FAABTP FAAH FAAH2 FAAP100 FAAP20 FAAP24 FABP5 FABP6 FADS1
FADS2 FADS3 FAF1 FAF2 FAH FAHD1 FAHD2A FAIM FAIM2 FAM107A FAM107B FAM110B FAM110C FAM111A FAM114A2 FAM117A FAM117B FAM120A FAM120AOS FAM120B FAM124B FAM131A FAM131B FAM131C FAM133B
FAM135A FAM13A FAM149A FAM149B1 FAM161A FAM161B FAM162A FAM162B FAM168A FAM168B FAM171A2 FAM174A FAM174B FAM174C FAM177A1 FAM178B FAM185A FAM187A FAM193A FAM193B FAM199X FAM204A FAM209A FAM20B FAM20C
FAM216A FAM217B FAM218A FAM219B FAM220A FAM221B FAM222A FAM222B FAM227A FAM227B FAM228B FAM229B FAM234A FAM234B FAM240B FAM241A FAM241B FAM24B FAM3A FAM3B FAM3C FAM43A FAM47E FAM50A FAM50B
FAM53B FAM53C FAM76A FAM76B FAM78B FAM81A FAM81B FAM86C1P FAM89A FAM89B FAM8A1 FAM91A1 FAN1 FANCA FANCC FANCD2 FANCD2OS FANCE FANCG FANCI FANCL FANCM FAP FAR2 FARP1
FARP2 FARSA FARSB FASN FASTK FASTKD1 FASTKD2 FASTKD4 FASTKD5 FAT1 FAT4 FAU FAXC FAXDC2 FBF1 FBH1 FBL FBLL1 FBN1 FBRS FBRSL1 FBXL12 FBXL13 FBXL14 FBXL15
FBXL16 FBXL17 FBXL18 FBXL19 FBXL20 FBXL22 FBXL3 FBXL5 FBXL6 FBXL8 FBXL9P FBXO11 FBXO15 FBXO16 FBXO17 FBXO21 FBXO22 FBXO24 FBXO28 FBXO3 FBXO30 FBXO31 FBXO32 FBXO33 FBXO34
FBXO36 FBXO38 FBXO4 FBXO41 FBXO42 FBXO43 FBXO45 FBXO46 FBXO5 FBXO6 FBXO7 FBXO9 FBXW11 FBXW2 FBXW5 FBXW7 FBXW8 FBXW9 FCAMR FCER1A FCF1 FCHO1 FCHO2 FCHSD1 FCHSD2
FCRL4 FCRLB FCSK FDFT1 FDPS FDX2 FDXACB1 FDXR FEM1A FEM1B FEN1 FER FERD3L FERMT1 FERMT2 FERMT3 FERRY3 FEV FEZ2 FEZF1 FFAR2 FGB FGD2 FGD3 FGD5
FGD6 FGF12 FGF13 FGF17 FGF18 FGF5 FGF8 FGF9 FGFBP2 FGFBP3 FGFR1 FGFR1OP2 FGFR3 FGFR4 FGFRL1 FGGY FGL2 FH FHAD1 FHDC1 FHIP1A FHIP2A FHIP2B FHIT FHL2
FHL3 FHOD1 FIBCD1 FIBP FICD FIGNL1 FILIP1L FIP1L1 FIRRM FIS1 FITM2 FIZ1 FKBP10 FKBP14 FKBP15 FKBP1A FKBP2 FKBP3 FKBP4 FKBP5 FKBP7 FKBP8 FKBP9 FKBPL FKRP
FKSG62 FKTN FLACC1 FLAD1 FLII FLNA FLNB FLOT1 FLOT2 FLRT2 FLT3 FLT3LG FLVCR1 FLVCR2 FLYWCH1 FLYWCH2 FMC1 FMN1 FMNL1 FMNL2 FMNL3 FMO3 FMO4 FMO5 FMR1
FN1 FN3K FNBP1 FNBP1L FNBP4 FNDC11 FNDC3A FNDC3B FNDC4 FNDC7 FNIP1 FNIP2 FNTA FNTB FOCAD FOLR2 FOS FOSB FOSL1 FOSL2 FOXA1 FOXA2 FOXA3 FOXD1 FOXI3
FOXJ2 FOXJ3 FOXK1 FOXK2 FOXM1 FOXN2 FOXN3 FOXO1 FOXO3 FOXO4 FOXO6 FOXP1 FOXP2 FOXP4 FOXRED1 FOXRED2 FOXS1 FPGS FPR1 FRA10AC1 FRAS1 FRAT1 FRAT2 FREM1 FRG1
FRMD1 FRMD3 FRMD4A FRMD4B FRMD5 FRMD6 FRMD8 FRMPD1 FRRS1 FRS2 FRS3 FRY FRYL FSAF1 FSCN1 FSD1 FSD1L FSIP1 FSIP2 FSTL1 FSTL3 FSTL4 FSTL5 FTCD FTCDNL1
FTH1 FTL FTO FTSJ3 FUBP1 FUBP3 FUCA1 FUCA2 FUNDC2 FUOM FURIN FUS FUT3 FUT4 FUT8 FUZ FXN FXR2 FXYD3 FXYD6 FXYD7 FYB2 FYCO1 FYN FYRD1
FYTTD1 FZD1 FZD2 FZD3 FZD4 FZD5 FZD6 FZD7 FZD9 FZR1 G2E3 G3BP1 G3BP2 G6PC3 G6PD GAA GAB1 GAB2 GAB3 GABARAP GABARAPL1 GABARAPL2 GABBR1 GABBR2 GABPA
GABPB1 GABPB2 GABRA1 GABRR1 GAD1 GADD45A GADD45B GADD45G GADD45GIP1 GAK GAL GAL3ST4 GALC GALE GALK2 GALNS GALNT10 GALNT11 GALNT12 GALNT14 GALNT16 GALNT2 GALNT3 GALNT4 GALNT5
GALNT6 GALNT7 GALNT8 GALNT9 GALT GAMT GAN GANAB GANC GAPDH GAPDHS GAPVD1 GAR1 GAREM1 GARIN2 GARIN5A GARIN6 GARNL3 GARRE1 GARS1 GART GAS1 GAS2 GAS2L1 GAS2L3
GAS6 GASK1A GASK1B GATA1 GATA3 GATA6 GATAD1 GATAD2A GATAD2B GATB GATC GATM GBA1 GBA2 GBE1 GBF1 GBP2 GCA GCAT GCC1 GCC2 GCDH GCFC2 GCGR GCH1
GCHFR GCK GCLC GCLM GCN1 GCNT1 GCNT3 GCSH GDA GDAP1 GDAP2 GDE1 GDF1 GDF11 GDF15 GDF5 GDI2 GDPD1 GDPD3 GDPD4 GDPD5 GEM GEMIN2 GEMIN4 GEMIN5
GEMIN6 GEMIN7 GEMIN8 GEN1 GET1 GET3 GET4 GFAP GFER GFI1 GFI1B GFM1 GFM2 GFOD1 GFOD2 GFPT1 GFPT2 GFRA2 GFRAL GFUS GFY GGA1 GGA2 GGA3 GGACT
GGCX GGH GGNBP2 GGPS1 GGT1 GGT7 GH1 GHDC GHITM GHRHR GHRL GID4 GID8 GIGYF2 GIMAP7 GIN1 GINM1 GINS1 GINS2 GINS3 GIPC1 GIPC2 GIPR GIT1 GIT2
GJA4 GJA5 GJA9 GJB1 GJC3 GJE1 GK GK5 GLA GLB1 GLB1L GLCCI1 GLCE GLDN GLG1 GLI1 GLI2 GLI3 GLI4 GLIPR1L1 GLIPR1L2 GLIS3 GLMP GLO1 GLOD4
GLOD5 GLRA1 GLRA3 GLRX2 GLRX5 GLS GLS2 GLT8D1 GLT8D2 GLTP GLUD1 GLUL GLYCTK GLYR1 GM2A GMCL1 GMDS GMEB1 GMEB2 GMFB GMIP GMNN GMPPA GMPPB GMPR
GMPR2 GMPS GNA11 GNA12 GNA13 GNA15 GNAI1 GNAI2 GNAI3 GNAO1 GNAQ GNAS GNAT2 GNAZ GNB1 GNB1L GNB2 GNB4 GNB5 GNE GNG13 GNG3 GNG5 GNG7 GNL1
GNL2 GNL3 GNL3L GNMT GNPAT GNPDA1 GNPDA2 GNPNAT1 GNPTAB GNPTG GNRHR GNS GOLGA1 GOLGA2 GOLGA3 GOLGA4 GOLGA5 GOLGA6A GOLGA8B GOLGB1 GOLIM4 GOLM2 GOLPH3 GOLPH3L GOLT1B
GON4L GON7 GOPC GORAB GORASP1 GORASP2 GOSR1 GOSR2 GOT1 GOT2 GP1BB GP2 GP6 GPA33 GPAA1 GPALPP1 GPAM GPANK1 GPAT3 GPAT4 GPATCH1 GPATCH11 GPATCH2 GPATCH2L GPATCH3

Transcription factor: NCOA1 (nuclear receptor coactivator 1)
